microRNA set: regulation of collagen metabolic process (GO:0010712)
Species: Homo sapiens
Database: miEAA, GO Annotations indirect mature

microRNAs (2):
- hsa-miR-124-3p
- hsa-miR-449a
